Organism: Homo sapiens
Source: Human Phenotype Ontology gene annotations

Genes with this phenotype in their diseases (2):
- RPL17 (ribosomal protein L17): Diamond-Blackfan anemia 22 (OMIM:621262, 1/1)
- DONSON (DNA replication fork stabilization factor DONSON): Meier-Gorlin syndrome 10 (OMIM:621528, 1/1)

Phenotype: Talipes varus
Inversion of the foot, resulting in the outer side of the sole only touching the ground; usually some degree of talipes equinus is associated with it, and often talipes cavus.
Identifier: HP:0025802
Synonyms: Pes adductus; Pes varus
Parent terms: is a Abnormal ankle morphology; is a Hindfoot deformity
